# 12714683-Table5

Organism: Homo sapiens
Source: Harmonizome dataset GeneSigDB Published Gene Signatures
Set type: PubMedID
Association: gene-PubMedID associations by PubMedID of publication reporting gene signature
Measurement: association by data aggregation

Genes (172):
AASS ACADVL ACOX1 ALOX12 AMT ANLN AQP4 ARL4C ARMC1 ARPC1A ARPC5L ARSA ATAD2 AURKA B3GNT3 BABAM2 BCL2 BCL9 BIRC5 BUB1 CA5B CBX7 CCDC24 CCDC74A CCNA2
CDC25B CDCA3 CDCA8 CDH3 CDKN3 CDON CENPA CENPM CEP55 CERS2 CHST10 CIAO1 CKS2 CLIC1 COQ4 CTHRC1 CTSL DNALI1 DRD4 DYSF EFEMP2 ELOC ENDOD1 ESPL1 EXOC3
FBLN2 FBXO45 FOXO4 FZD5 GABARAP GNG7 GSTM2 HDAC7 HIF1AN HJURP HSD17B7 IDH2 IFT46 IL2RA ING4 INPPL1 IP6K2 ITGA6 ITM2C JMJD7 JPT1 KARS1 KATNIP KIAA0040 KIF11
KIF5C KPNA2 L3MBTL1 LAMB2 LETMD1 LMNB2 LRRC59 LRTOMT LTBP3 MARCKS MASP2 MCM6 MEAK7 MELK MINDY1 MR1 NDC80 NDFIP2 NFATC4 NICN1 NME4 NOL11 NOSTRIN NR1H3 NUDCD1
NUDT21 NUSAP1 PBK PDIA5 PGR PHYHD1 PIEZO2 PLAGL1 PLK1 PNP POLL POR PPIE PRRT2 PRSS50 PSMA7 PSMB2 PSMB3 PSMD12 PTGR3 PTRH2 PYGO2 RACGAP1 RAD51 RAG2
RGL2 RPL29 RRM2 RTN4 RUNX3 S100A10 SATB1 SCYL2 SF3A1 SFPQ SKA2 SLC15A3 SLC27A1 SLC35B1 SLC75A1 SLC7A5 SMC1A SNRNP200 SNX24 SPCS3 ST20 STK32B SUSD3 SYAP1 SZT2
TACC3 THUMPD1 TMEM219 TMEM70 TNFRSF10C TNFSF13 TOP2A TRAM1 TTC38 TTC39A UBE2C UBE2N UBE2T WDR5 ZBTB4 ZMPSTE24 ZMYND10 ZNF135 ZNF20 ZNF281 ZNF358 ZNF37A

Study: PMID:12714683
Link: http://genesigdb.org/genesigdb/signaturedetail.jsp?signatureId=12714683-Table5
